Organism: Danio rerio
Source: Alliance of Genome Resources disease annotations
Further genes annotated only to more specific terms: 349
Evidence codes: IEA electronic annotation

Associated genes (208):
- cnr2: implicated via orthology, IEA based on Cnr2 (Rno)
- il17a/f3: marker via orthology, IEA based on Il17a (Rno), Il17f (Rno) | implicated via orthology, IEA based on Il17a (Rno)
- drd2a: implicated via orthology, IEA based on Drd2 (Rno)
- nlrb5: implicated via orthology, IEA based on NLRP1 (Hsa)
- anxa2a: implicated via orthology, IEA based on Anxa2 (Rno)
- adkb: implicated via orthology, IEA based on Adk (Rno)
- il23r: implicated via orthology, IEA based on IL23R (Hsa)
- ptgs2b: implicated via orthology, IEA based on Ptgs2 (Rno)
- aoc2: implicated via orthology, IEA based on Aoc3 (Rno)
- cdkn2: implicated via orthology, IEA based on CDKN2A (Hsa)
- akt1: implicated via orthology, IEA based on Akt1 (Rno)
- timp4.2: implicated via orthology, IEA based on Timp4 (Rno)
- csk: implicated via orthology, IEA based on Csk (Rno)
- ccr11.1: marker via orthology, IEA based on Ccr2 (Rno), Ccr5 (Rno)
- pam: implicated via orthology, IEA based on Pam (Rno)
- tnfrsf1b: marker via orthology, IEA based on Tnfrsf1b (Rno) | implicated via orthology, IEA based on TNFRSF1B (Hsa), Tnfrsf1b (Rno)
- ptger4a: implicated via orthology, IEA based on Ptger4 (Rno) | marker via orthology, IEA based on Ptger4 (Rno)
- ahr1a: implicated via orthology, IEA based on Ahr (Rno)
- psmb9b: implicated via orthology, IEA based on PSMB9 (Hsa)
- hif1ab: implicated via orthology, IEA based on Hif1a (Rno)
- il1b (interleukin 1, beta): implicated via orthology, IEA based on Il1b (Rno)
- tnfrsf1a: marker via orthology, IEA based on Tnfrsf1a (Rno)
- cp: marker via orthology, IEA based on Cp (Rno)
- jak1 (Janus kinase 1): implicated via orthology, IEA based on Jak1 (Rno)
- lgals3b: marker via orthology, IEA based on Lgals3 (Rno)
- mhc1zja: implicated via orthology, IEA based on HLA-B (Hsa)
- nras: marker via orthology, IEA based on Nras (Rno)
- hspd1: implicated via orthology, IEA based on Hspd1 (Rno)
- igfbp3: marker via orthology, IEA based on Igfbp3 (Rno)
- adka: implicated via orthology, IEA based on Adk (Rno)
- ccl35.2: marker via orthology, IEA based on Ccl2 (Rno), Ccl3 (Rno), Ccl5 (Rno) | implicated via orthology, IEA based on Ccl2 (Rno), Ccl5 (Rno)
- gja1b: implicated via orthology, IEA based on Gja1 (Rno)
- il17a/f2: implicated via orthology, IEA based on Il17a (Rno)
- mhc1zca: implicated via orthology, IEA based on HLA-B (Hsa)
- ccl38.6: marker via orthology, IEA based on Ccl2 (Rno)
- myod1: marker via orthology, IEA based on Myod1 (Rno)
- smad3a: marker via orthology, IEA based on Smad3 (Rno)
- ptger2a: marker via orthology, IEA based on Ptger2 (Rno)
- arrb2b: marker via orthology, IEA based on Arrb2 (Rno)
- tgfbr2b: marker via orthology, IEA based on Tgfbr2 (Rno)
- anxa1a: implicated via orthology, IEA based on Anxa1 (Rno)
- mhc2d8.45b1: implicated via orthology, IEA based on HLA-DQB1 (Hsa), HLA-DRB1 (Hsa)
- acanb: marker via orthology, IEA based on Acan (Rno)
- tgfb1a: marker via orthology, IEA based on Tgfb1 (Rno)
- itgb3b: implicated via orthology, IEA based on Itgb3 (Rno)
- il1fma: implicated via orthology, IEA based on IL1RN (Hsa) | marker via orthology, IEA based on Il1rn (Rno)
- stat1a: implicated via orthology, IEA based on Stat1 (Rno)
- zmp:0000001138: implicated via orthology, IEA based on B2M (Hsa)
- mhc1zba: implicated via orthology, IEA based on HLA-B (Hsa)
- cabin1: implicated via orthology, IEA based on CABIN1 (Hsa)
- foxp3b: marker via orthology, IEA based on Foxp3 (Rno)
- flt3 (fms related receptor tyrosine kinase 3): implicated via orthology, IEA based on Flt3 (Rno)
- xylt1: marker via orthology, IEA based on Xylt1 (Rno)
- ccl35.1: marker via orthology, IEA based on Ccl3 (Rno), Ccl5 (Rno) | implicated via orthology, IEA based on Ccl5 (Rno)
- nos2a (nitric oxide synthase 2a, inducible): implicated via orthology, IEA based on Nos2 (Rno)
- timp4.3: implicated via orthology, IEA based on Timp4 (Rno)
- cd40lg (CD40 ligand): marker via orthology, IEA based on Cd40lg (Rno)
- abcg2d: marker via orthology, IEA based on Abcg2 (Rno)
- map3k5: implicated via orthology, IEA based on MAP3K5 (Hsa)
- il6: implicated via orthology, IEA based on Il6 (Rno)
- mif: implicated via orthology, IEA based on Mif (Rno)
- p2ry12: implicated via orthology, IEA based on P2ry12 (Rno)
- im:7151449: implicated via orthology, IEA based on CD46 (Hsa)
- shha: marker via orthology, IEA based on Shh (Rno)
- cd40: implicated via orthology, IEA based on CD40 (Hsa)
- crp6: implicated via orthology, IEA based on CRP (Hsa)
- mmp13b: implicated via orthology, IEA based on Mmp13 (Rno)
- mhc1uma: implicated via orthology, IEA based on HLA-B (Hsa)
- adam10b: marker via orthology, IEA based on Adam10 (Rno)
- crp3: implicated via orthology, IEA based on CRP (Hsa)
- grin3a: marker via orthology, IEA based on Grin3a (Rno)
- anxa1c (annexin A1c): implicated via orthology, IEA based on Anxa1 (Rno)
- hp (haptoglobin): marker via orthology, IEA based on Hp (Rno)
- socs3a: marker via orthology, IEA based on Socs3 (Rno)
- drd2b: implicated via orthology, IEA based on Drd2 (Rno)
- tlr4ba: implicated via orthology, IEA based on TLR4 (Hsa) | marker via orthology, IEA based on Tlr4 (Rno)
- viml: implicated via orthology, IEA based on Vim (Rno)
- apoa4b.1: marker via orthology, IEA based on Apoa4 (Rno)
- csf3b: implicated via orthology, IEA based on CSF3 (Hsa)
- esr2a: implicated via orthology, IEA based on Esr2 (Rno)
- ptpn22: marker via orthology, IEA based on Ptpn22 (Rno)
- mhc1zea: implicated via orthology, IEA based on HLA-B (Hsa)
- ptges: marker via orthology, IEA based on Ptges (Rno)
- pomca: marker via orthology, IEA based on Pomc (Rno)
- ctsba: marker via orthology, IEA based on Ctsb (Rno)
- ptges3a (prostaglandin E synthase 3a (cytosolic)): marker via orthology, IEA based on Ptges3 (Rno)
- pdyn: marker via orthology, IEA based on Pdyn (Rno)
- itga4: implicated via orthology, IEA based on Itga4 (Rno)
- il17a/f1: marker via orthology, IEA based on Il17a (Rno), Il17f (Rno) | implicated via orthology, IEA based on Il17a (Rno)
- chia.4: marker via orthology, IEA based on Chit1 (Rno)
- jak2b: implicated via orthology, IEA based on Jak2 (Rno)
- il6st: implicated via orthology, IEA based on IL6ST (Hsa)
- ly97.2: implicated via orthology, IEA based on Cd59b (Rno)
- ctsbb: marker via orthology, IEA based on Ctsb (Rno)
- crp4: implicated via orthology, IEA based on CRP (Hsa)
- mhc1zfa: implicated via orthology, IEA based on HLA-B (Hsa)
- il10: marker via orthology, IEA based on Il10 (Rno) | implicated via orthology, IEA based on IL10 (Hsa), Il10 (Rno)
- mhc2daa: implicated via orthology, IEA based on HLA-DQA1 (Hsa)
- csf3a (colony stimulating factor 3 (granulocyte) a): implicated via orthology, IEA based on CSF3 (Hsa)
- csf1rb: implicated via orthology, IEA based on Csf1r (Rno)
- anxa1d: implicated via orthology, IEA based on Anxa1 (Rno)
- apoa4a: marker via orthology, IEA based on Apoa4 (Rno)
- gpib (glucose-6-phosphate isomerase b): implicated via orthology, IEA based on GPI (Hsa)
- mhc2dga (major histocompatibility complex class II DGA gene): implicated via orthology, IEA based on HLA-DQA1 (Hsa)
- si:dkey-1h24.6: marker via orthology, IEA based on Cd28 (Rno)
- c3a.1: implicated via orthology, IEA based on C3 (Rno)
- chia.1: marker via orthology, IEA based on Chit1 (Rno)
- stat3: implicated via orthology, IEA based on Stat3 (Rno)
- csf1ra: implicated via orthology, IEA based on Csf1r (Rno)
- faslg: implicated via orthology, IEA based on Faslg (Rno)
- apoa4b.2: marker via orthology, IEA based on Apoa4 (Rno)
- kyat1: implicated via orthology, IEA based on Kyat1 (Rno)
- ifng1: implicated via orthology, IEA based on Ifng (Rno)
- cpox: marker via orthology, IEA based on Cpox (Rno)
- mhc1uba: implicated via orthology, IEA based on HLA-B (Hsa)
- nr3c1: marker via orthology, IEA based on Nr3c1 (Rno)
- ikbkg: implicated via orthology, IEA based on Ikbkg (Rno)
- mmp30: marker via orthology, IEA based on Mmp3 (Rno)
- pomcb: marker via orthology, IEA based on Pomc (Rno)
- baxa (BCL2 associated X, apoptosis regulator a): marker via orthology, IEA based on Bax (Rno)
- nts: marker via orthology, IEA based on Nts (Rno)
- cd59a: implicated via orthology, IEA based on Cd59b (Rno)
- foxp3a: marker via orthology, IEA based on Foxp3 (Rno)
- mhc1zda: implicated via orthology, IEA based on HLA-B (Hsa)
- jak2a: implicated via orthology, IEA based on Jak2 (Rno)
- zgc:123107: implicated via orthology, IEA based on HLA-DQA1 (Hsa)
- chia.5: marker via orthology, IEA based on Chit1 (Rno)
- dhodh: implicated via orthology, IEA based on Dhodh (Rno)
- ly97.3: implicated via orthology, IEA based on Cd59b (Rno)
- si:busm1-194e12.8: implicated via orthology, IEA based on HLA-DQA1 (Hsa)
- myog: implicated via orthology, IEA based on Myog (Rno)
- chia.2: marker via orthology, IEA based on Chit1 (Rno)
- ptgs2a: implicated via orthology, IEA based on Ptgs2 (Rno)
- crp5: implicated via orthology, IEA based on CRP (Hsa)
- fosab: marker via orthology, IEA based on Fos (Rno)
- mhc2dgb: implicated via orthology, IEA based on HLA-DQB1 (Hsa), HLA-DRB1 (Hsa)
- grin1a: marker via orthology, IEA based on Grin1 (Rno)
- cd28: implicated via orthology, IEA based on CTLA4 (Hsa), Ctla4 (Rno)
- tnfa: marker via orthology, IEA based on Tnf (Rno)
- ahr1b: implicated via orthology, IEA based on Ahr (Rno)
- fosaa: marker via orthology, IEA based on Fos (Rno)
- nlrp1: implicated via orthology, IEA based on NLRP1 (Hsa)
- vim: implicated via orthology, IEA based on Vim (Rno)
- smad3b: marker via orthology, IEA based on Smad3 (Rno)
- tjp1a: marker via orthology, IEA based on Tjp1 (Rno)
- bcl2a: marker via orthology, IEA based on Bcl2 (Rno)
- tjp1b: marker via orthology, IEA based on Tjp1 (Rno)
- zgc:153993: marker via orthology, IEA based on Bax (Rno)
- adipoqa: implicated via orthology, IEA based on ADIPOQ (Hsa) | marker via orthology, IEA based on Adipoq (Rno)
- abcg2a: marker via orthology, IEA based on Abcg2 (Rno)
- chia.3 (chitinase, acidic.3): marker via orthology, IEA based on Chit1 (Rno)
- ptgs1: marker via orthology, IEA based on Ptgs1 (Rno)
- lgals3a (galectin 3a): marker via orthology, IEA based on Lgals3 (Rno)
- cxcl8b.3: implicated via orthology, IEA based on Cxcl6 (Rno)
- itgb3a: implicated via orthology, IEA based on Itgb3 (Rno)
- tlr3: marker via orthology, IEA based on Tlr3 (Rno)
- cd44b: marker via orthology, IEA based on Cd44 (Rno)
- si:dkey-10h3.1: marker via orthology, IEA based on Fcgr1a (Rno)
- mtor (mechanistic target of rapamycin kinase): marker via orthology, IEA based on Mtor (Rno)
- parp1: implicated via orthology, IEA based on PARP1 (Hsa)
- ncf1: implicated via orthology, IEA based on Ncf1 (Rno)
- psmb9a: implicated via orthology, IEA based on PSMB9 (Hsa)
- ikbkb: implicated via orthology, IEA based on Ikbkb (Rno)
- ahcy: implicated via orthology, IEA based on Ahcy (Rno)
- socs3b (suppressor of cytokine signaling 3b): marker via orthology, IEA based on Socs3 (Rno)
- c3a.4 (complement C3a, tandem duplicate 4): implicated via orthology, IEA based on C3 (Rno)
- csf1b (colony stimulating factor 1b (macrophage)): marker via orthology, IEA based on Csf1 (Rno)
- il20: implicated via orthology, IEA based on Il20 (Rno)
- mhc2dab: implicated via orthology, IEA based on HLA-DQB1 (Hsa), HLA-DRB1 (Hsa)
- hif1aa: implicated via orthology, IEA based on Hif1a (Rno)
- gpia: implicated via orthology, IEA based on GPI (Hsa)
- igf1: marker via orthology, IEA based on Igf1 (Rno)
- timd4: marker via orthology, IEA based on Havcr2 (Rno)
- mmp9: marker via orthology, IEA based on Mmp9 (Rno)
- ptch2: marker via orthology, IEA based on Ptch1 (Rno)
- c3a.2: implicated via orthology, IEA based on C3 (Rno)
- ccl38.1: marker via orthology, IEA based on Ccl2 (Rno)
- anxa2b: implicated via orthology, IEA based on Anxa2 (Rno)
- vipb: implicated via orthology, IEA based on Vip (Rno)
- il4: implicated via orthology, IEA based on IL4 (Hsa)
- csf1a: marker via orthology, IEA based on Csf1 (Rno)
- il13: implicated via orthology, IEA based on IL13 (Hsa)
- fgf8b: implicated via orthology, IEA based on Fgf8 (Rno)
- arrb1: marker via orthology, IEA based on Arrb1 (Rno)
- anxa1b: implicated via orthology, IEA based on Anxa1 (Rno)
- ptges3b: marker via orthology, IEA based on Ptges3 (Rno)
- hmgb1b: marker via orthology, IEA based on Hmgb1 (Rno)
- adipoqb: implicated via orthology, IEA based on ADIPOQ (Hsa) | marker via orthology, IEA based on Adipoq (Rno)
- crp7: implicated via orthology, IEA based on CRP (Hsa)
- nos2b: implicated via orthology, IEA based on Nos2 (Rno)
- drd1b (dopamine receptor D1b): implicated via orthology, IEA based on Drd1 (Rno)
- mhc2dcb: implicated via orthology, IEA based on HLA-DQB1 (Hsa), HLA-DRB1 (Hsa)
- hmgb1a: marker via orthology, IEA based on Hmgb1 (Rno)
- cd4-1: implicated via orthology, IEA based on Cd4 (Rno)
- il15: implicated via orthology, IEA based on IL15 (Hsa)
- fgf8a: implicated via orthology, IEA based on Fgf8 (Rno)
- mhc2dbb: implicated via orthology, IEA based on HLA-DQB1 (Hsa), HLA-DRB1 (Hsa)
- ptgir (prostaglandin I2 receptor): marker via orthology, IEA based on Ptgir (Rno)
- tgfbr2a: marker via orthology, IEA based on Tgfbr2 (Rno)
- ctsk: marker via orthology, IEA based on Ctsk (Rno)
- cbl: implicated via orthology, IEA based on Cbl (Rno)
- shhb: marker via orthology, IEA based on Shh (Rno)
- gc (GC vitamin D binding protein): implicated via orthology, IEA based on GC (Hsa)
- apcs: implicated via orthology, IEA based on CRP (Hsa)
- atic: implicated via orthology, IEA based on Atic (Rno)
- b2m: implicated via orthology, IEA based on B2M (Hsa)
- esr2b: implicated via orthology, IEA based on Esr2 (Rno)
- serpinc1: marker via orthology, IEA based on Serpinc1 (Rno)

Disease: arthritis
A bone inflammation disease that involves a response to irritation or injury, characterized by joint pain, swelling, stiffness located in joint.
Identifier: DOID:848
Synonyms: arthritides; inflammatory disorder of joint; polyarthritis
Parent terms: is a bone inflammation disease; is a arthropathy
Child terms with annotated genes: Blau syndrome (1); autoimmune interstitial lung, joint, and kidney disease (1); chondrocalcinosis (2); gout (16); rheumatic fever (39); ankylosing spondylitis (59); rheumatoid arthritis (240); septic arthritis (19); osteoarthritis (200); psoriatic arthritis (18)
